Organism: Homo sapiens
Source: DSigDB
Evidence: PubChem bioassay activity

Targets (1):
- DRD3 (dopamine receptor D3)

Compound: 5,6-Dichloro-1H-benzimidazole
